Set: protein export from nucleus (GO:0006611)
Species: Drosophila melanogaster
Database: FlyEnrichr library GO Biological Process GeneRIF
Set type: genes linked to the term through PubMed papers that mention both

Genes (20):
- msk (moleskin)
- Cbp80 (cap binding protein 80)
- yki (yorkie)
- betaTub56D (beta-Tubulin at 56D)
- Rel (Relish)
- Kap-alpha1 (karyopherin alpha1)
- piwi (P-element induced wimpy testis)
- Nup98-96 (Nucleoporin 98-96kD)
- aub (aubergine)
- sbr (small bristles)
- Rae1 (Rae1)
- Moe (Moesin)
- polo (polo)
- Iswi (Imitation SWI)
- armi (armitage)
- zuc (zucchini)
- tim (timeless)
- schlank (schlank)
- AGO3 (Argonaute 3)
- Tg (Transglutaminase)
